Organism: Homo sapiens
Source: Harmonizome dataset PFOCR Pathway Figure Associations 2024
Set type: pathway
Association: protein-pathway associations extracted from figures in published literature
Measurement: association by literature curation

Genes (12):
- HRAS (HRas proto-oncogene, GTPase)
- PTGDS (prostaglandin D2 synthase)
- CFTR (CF transmembrane conductance regulator)
- GGT6 (gamma-glutamyltransferase 6)
- RBP1 (retinol binding protein 1)
- HAGHL (hydroxyacylglutathione hydrolase like)
- GGT1 (gamma-glutamyltransferase 1)
- PTGES (prostaglandin E synthase)
- GLRX3 (glutaredoxin 3)
- GLRX2 (glutaredoxin 2)
- GGT5 (gamma-glutamyltransferase 5)
- EGFR (epidermal growth factor receptor)

Set: PMC2575825__F4
Glutathionine (GSH) redox network (Pathway Figure Optical Character Recognition, )
Study: PMC2575825
Link: https://pfocr.wikipathways.org/figures/PMC2575825__F4.html
